Organism: Candida albicans SC5314
Source: Candida Genome Database phenotype annotations

Genes whose perturbation gives this phenotype (1):
- PLC1 (phosphatidylinositol phospholipase C): repressible, heterozygous diploid, classical genetics PMID:16207920

Phenotype: utilization of carbon source: abnormal (galactose)
Parent terms: is a utilization of carbon source: abnormal
